Organism: Xenopus tropicalis
Source: Gene Ontology annotations
Aspect: molecular function
Evidence codes: IBA biological aspect of ancestor; IDA direct assay; IEA electronic annotation

Genes annotated directly (3):
- jag2 (jagged 2): enables, IEA; IBA
- jag1 (jagged 1): enables, IEA
- galnt11 (polypeptide N-acetylgalactosaminyltransferase 11): enables, IDA PMID:24226769; IEA; IBA

Genes annotated directly: enables, IBA (8):
crb1, LOC100485319, megf10, muc4l.2, notch2, notch3, notch4, tcim

GO term: Notch binding
Binding to a Notch (N) protein, a surface receptor.
Identifier: GO:0005112
Synonyms: N binding; Notch receptor binding
Parent terms: is a signaling receptor binding
